microRNA set: AACUAAU
Species: Homo sapiens
Database: miEAA, miRBase Seed family mature

microRNAs (2):
- hsa-miR-3129-3p
- hsa-miR-5583-5p
